# Gamma-secretase complex (APH1A, PSEN2, PSENEN, NCSTN)

Organism: Homo sapiens
Source: Harmonizome dataset CORUM Protein Complexes
Set type: protein complex
Association: protein-protein complex associations from curated complexes
Measurement: association by literature curation

A protein complex that has aspartic-type endopeptidase activity, and contains a catalytic subunit, presenilin (PS), that is a prototypical member of the GxGD-type aspartyl peptidases. The complex also contains additional subunits, including nicastrin, APH-1, PEN-2, and a regulatory subunit, CD147. Gamma-secretase cleaves several transmembrane proteins including the cell surface receptor Notch and the beta-amyloid precursor protein. (Gene Ontology, GO_0070765)

Genes (4):
APH1A, NCSTN, PSEN2, PSENEN

Link: http://mips.helmholtz-muenchen.de/genre/proj/corum/complexdetails.html?id=468
